Organism: Homo sapiens
Source: Rat Genome Database disease ontology annotations
Evidence codes: IAGP association of genotype and phenotype

Genes annotated directly (1):
- GLS (glutaminase): IAGP from ClinVar; IAGP from OMIM; IAGP from ClinVar PMID:25741868

Disease: Global Developmental Delay, Progressive Ataxia, and Elevated Glutamine
Patients with global developmental delay, progressive ataxia, and elevated glutamine (GDPAG) present in early childhood with delay of both gross and fine motor skills and delayed speech. Ataxia develops by mid- to late childhood, necessitating use of a walker or wheelchair. Plasma glutamine is persistently elevated by a factor of 2.5 despite normal plasma ammonia levels. Residual glutaminase (GLS) activity can be detected in fibroblasts and lymphocytes. One or both alleles of the GLS gene carry an expanded GCA trinucleotide repeat in the 5-prime untranslated region (UTR); the repeat expansion may be found in compound heterozygosity with another GLS mutation. (OMIM)
Identifier: DOID:9005979
Synonyms: GLUTAMINASE DEFICIENCY WITH IMPAIRED INTELLECTUAL DEVELOPMENT AND PROGRESSIVE ATAXIA
Parent terms: is a Ataxia; is a Developmental Disabilities; is a amino acid metabolic disorder
